Cell type: Memory CD8+ T cell, Bronchial vessel
Species: Homo sapiens
Database: CellMarker 2.0
Cell Ontology: CL:0000909
Papers: A molecular cell atlas of the human lung from single-cell RNA sequencing. Nature 2020 (PMID 33208946)
Tissue: Bronchial vessel
Condition: normal

Marker genes (4):
- CD8A (CD8 subunit alpha): experiment (PMID 33208946)
- CD3E (CD3 epsilon subunit of T-cell receptor complex): experiment (PMID 33208946)
- DUSP2 (dual specificity phosphatase 2): experiment (PMID 33208946)
- GZMK (granzyme K): experiment (PMID 33208946)
